Organism: Danio rerio
Source: Alliance of Genome Resources curated wild-type expression
Aspect: zebrafish anatomy

Genes expressed here (11):
- dre-mir-183 (microRNA 183): (Larval:Day 5, RNA in situ) PMID:17711588
- pabpc1b (poly A binding protein, cytoplasmic 1 b): (Larval:Day 5, RNA in situ)
- gmds (GDP-mannose 4,6-dehydratase): (Larval:Day 5, RNA in situ)
- ndrg3b (ndrg family member 3b): (Larval:Day 5, RNA in situ)
- s100t (S100 calcium binding protein T): (Larval:Day 5, RNA in situ)
- mir200a (microRNA 200a): (Larval:Day 5, RNA in situ) PMID:17711588
- hspa5 (heat shock protein family A (Hsp70) member 5): (Larval:Day 5, RNA in situ)
- vgll4b (vestigial-like family member 4b): (Larval:Day 5, RNA in situ) PMID:29454044
- stat3 (signal transducer and activator of transcription 3 (acute-phase response factor)): (Larval:Day 5, RNA in situ)
- tmem184a (transmembrane protein 184a): (Larval:Day 5, RNA in situ)
- zfp36l1b (ZFP36 like 1 zinc finger CCCH-type b): (Larval:Day 5, RNA in situ)

Structure: supraorbital lateral line neuromast
Neuromast that is part of the supraorbital lateral line. (Also see Anatomical Atlas entry for lateral line by T. Whitfield.)
Identifier: ZFA:0001026
Synonyms: neuromast supraorbital; neuromasts supraorbital
Parent terms: is a neuromast; part of supraorbital lateral line
